Set: BL901 (IFFO1)
Species: Homo sapiens
Database: Harmonizome dataset NURSA Protein Complexes
Set type: protein complex
Association: protein-protein complex associations by identification of protein in complex recovered using IP-MS
Measurement: protein complex by immuno-precipitation followed by mass spectrometry

Genes (96):
SNED1 MAP3K7 SF3B2 PIP CALML5 BUB3 HNRNPM ACTL6A HSPD1 CSTA EEF1G LYZ HSPA1L PCBP1 SNRPA PELP1 ABCA1 RBBP4 HSP90AB1 POLD2 JUP HRNR HSPA8 C4A UBQLN1
POLD1 TAB3 TUBA1C HDAC1 FMNL1 CSTF3 HTN3 EEF1A1 DHX15 KIF2C BLMH LMNA RPLP2 NUMA1 SEC16A UBC FHL3 RUVBL1 SF3A1 MTREX CEP170 DSG1 TUBB4B SCAF4 CPSF6
CSTF1 HSPB1 DSP TAB1 FABP5 PRDX2 DLAT SEC13 WIZ DNM2 H2AZ2 ANGEL2 NUDT12 RPS14 DIAPH1 HSPA5 METTL3 SF3B4 RPS19 PUM1 LAS1L WDR62 SBSN HNRNPU NPM1
NUP54 ASB2 TUBA4A KLHL7 PRPF19 WDR18 LRR1 SNRPA1 HSPA1A NUCLEOLIN RPL12 VIM TRIM21 DCD TUBB SMR3B ACTB PHLDB1 GAPDH SF3B1 SNRPB
